Compound: Kinome_2308
Species: Homo sapiens
Database: DSigDB
Evidence: kinase inhibitor profiling, Roche panel

Targets (1):
- CHEK1 (checkpoint kinase 1): Ki 12.5893 nM
